Set: RNA1
Species: Saccharomyces cerevisiae
Database: YeastEnrichr library PPI Hubs BioGRID 2018
Set type: interaction partners of the named gene

Genes (62):
KRI1, NOP53, SKA1, GIS2, HHT1, SPB4, HDA2, ADE4, RPN10, GYL1, GIN4, CEX1, IPL1, RPN11, CAF4, HHT2, TSC11, NUP159, HOG1, NUM1, CRM1, HSP104, SMT3, RPT6, URA2,
KEL1, NAM7, SPS1, MRS2, RPC82, RPN1, DHH1, ULP1, CAR1, YHL009W-A, ELM1, NIP100, KGD1, SPC72, FRK1, NUP116, BFR1, YPT6, CIN8, SHE9, PEX14, SBP1, NIC96, SAS10, NDL1,
GSP1, UBP3, NUP42, YRB1, ETP1, SRN2, ACA1, GSP2, FUS3, SLK19, RCK1, SSB2
